Organism: Homo sapiens
Source: Enrichr library DepMap CRISPR GeneDependency CellLines 2023
Set type: genes whose CRISPR knockout reduces the fitness of a cancer cell line
Resource: https://depmap.org/

Genes (487):
TMX2, NAGLU, PYM1, MAPK15, IL4I1, TPCN2, ABHD15, MTMR4, PRSS21, NAGPA, MMP25, FAF2, CMIP, MYBL2, MRPL9, VPS16, CCDC51, RELA, CDK8, FAAP100, VPS36, CSH2, MARVELD3, MYG1, FIS1,
SCG5, ZC3H13, CCDC9, NPEPPS, CERS2, LMBR1L, MYCN, MRPL58, FOXK1, HAPLN4, DPY19L2, TM2D1, THOC6, SLC35A2, CDC25A, RBM27, C1QTNF4, NAF1, UBE2S, RASGRP2, CIP2A, TBC1D10C, CPT2, FAM25A, SGPP1,
NEK9, ZBTB7B, TADA3, PCGF1, MXRA7, SLC7A5, TFPT, DNAJA1, NDUFV1, FERMT3, HSPA6, MRPL14, SMIM7, PTOV1, H1-2, CITED4, FNDC10, FBLIM1, ATP5PF, FLT3LG, HPS1, NFKBIE, CCDC22, JMJD6, PDCL,
DPH5, NR6A1, PPOX, BARD1, HK2, HYI, C1QBP, MGAT2, INHBE, WDR48, TSC22D2, MRPL12, METTL1, HEATR3, ZNF593, PPIAL4G, DAZAP1, KRTAP17-1, EMC4, KHSRP, UBE2Z, GPSM3, SETD5, CRAMP1, GDF1,
SETDB1, TNPO1, SLMAP, BRI3, TEN1, PFDN4, XYLT2, IMMT, MARCHF5, CNIH4, PIGW, THAP3, PRR7, OS9, SETD2, OSM, YPEL1, LAMTOR4, ARHGAP30, NIPBL, SLC35F3, CBX1, ZNF771, SLC3A2, H2AC7,
MPHOSPH8, KCNJ9, TRIM46, TMEM200B, MEIS3, ICAM5, TRIM45, EPC1, IPO5, LMNA, SMIM3, LRRC71, TACC3, B3GNT5, RBM10, AARSD1, OXSR1, WDR26, TADA2A, TYRO3, DDN, CHCHD10, ATP1B3, AKIRIN1, MDM2,
PHF12, MEN1, FRAT2, CEP131, TRIOBP, HAP1, HOXC9, POGZ, POC1A, TCERG1, CENPX, NDUFA13, TMEM181, GOT2, TAF5L, LRRC10B, MSL1, TCHH, COASY, HSF1, WWTR1, RNF123, CC2D1B, UGCG, KRTAP4-3,
EEF1AKMT3, SETD1B, DPY30, SMG8, GATAD2A, ICE2, TCF7L1, ZFX, ELF3, LENG1, ZNF217, ZFAND5, SDF2L1, RRAGA, LCE3A, TM2D2, KATNB1, GIGYF2, PLEKHM1, IGSF8, SAFB, GADD45GIP1, INTS10, POLR2M, UBE2K,
TSSK3, ATP5ME, PDCD6, KAT7, BOLA3, PAQR6, UQCR11, ANP32E, MAP1LC3B, TIPRL, ARHGEF5, SUZ12, TTC9C, CASC3, SDHAF2, INS, DOLK, BRCA2, CTNNB1, RNH1, ANKRD11, PRCC, PRDM10, GCN1, NDUFA8,
DLX5, NAA30, SLC4A1AP, HSPB9, PABIR1, CYC1, NDUFB11, BECN1, FAAP20, RNF168, TLCD1, TEDC2, TSC2, LRRC37A3, PEX11B, PCNX3, FUBP1, RPRD2, TSFM, H2BC26, BORCS8, HUS1, PRRC2A, EIF4E2, TECR,
ADSS2, CEND1, MRPL24, ARL4D, PIGY, MGAT1, ENSA, LENG8, SH2D2A, VCPIP1, CDC42SE1, NCKAP1, REV3L, NME2, TOR1AIP2, RHOF, NAT14, IER3IP1, KHDC4, RTN4RL2, CCDC43, PIP4K2C, FERMT2, KLC3, C16orf86,
RSAD1, DTX2, SPINT2, HOXC5, RBM5, NUDCD2, EPOP, MON2, STAC3, OR1E2, PIGS, MRPL48, MRPS26, COMMD8, MIPEP, PDCD5, PIK3R4, COG7, GIPR, GLI1, AURKAIP1, FLAD1, PRPF39, BRK1, ZFR,
BLTP3A, MRPL16, TADA1, ZZZ3, DDIT3, ELMOD3, PAXIP1, SALL4, ESYT1, SAP130, FBXL8, NDUFS2, CXXC1, ZNF622, RABIF, MAZ, DPH1, NCOA6, PSTK, MARCHF9, CTBP2, ARF1, MPZL1, PPP1R15A, P3H1,
UQCC3, CCNE1, POLG2, CS, H3-3B, ATP6V0A2, GRIN2A, ETV7, SIMC1, MZT2A, MGA, POU2F1, TOMM70, NDUFB4, KIAA2013, NCCRP1, FBXW7, LIN54, CDK2AP2, LCMT2, FADD, ATF1, OR1D5, MRPS18B, UBE2J2,
TAF6L, ADAMTSL4, STAG2, DHX30, TADA2B, MINDY2, NDUFA2, ATP5MC1, YAP1, C1QL1, RPRD1B, PC, BAZ1B, PI4K2A, SCRT1, STK11, CHCHD3, ZFC3H1, DNAJB6, SUGP2, IMPDH2, NPL, RNF25, BCDIN3D, ATP23,
TRIM28, STARD7, HAPLN2, RASIP1, TTC22, ZNF511, CTSK, ZDHHC20, XRCC1, MAEA, KIFBP, SAMD4B, NAMPT, MAP3K11, PALB2, RBM15, EXO1, DPH2, BIRC6, PAGR1, PPARGC1B, METTL17, AHCYL1, KMT2C, NUTM2A,
GATAD2B, THBS3, EPS8L1, SPINT1, CFD, TSEN34, BAP1, RRAGC, WASF2, MALL, PIGH, RCC1L, MAPK14, MT2A, RSPH9, DIP2B, GREB1L, ASF1A, PRUNE1, PNKP, CDC42EP5, TEFM, ZNF143, OR4N2, CRYGD,
KCNK7, RND1, TK1, KLF5, IRF2BP2, UFM1, CSDE1, TM2D3, MATN1, NUP58, TTLL11, USH1G, PI4KB, SSH2, TFAP2C, SELENOH, CKS2, MSH3, ANKRD39, TBX10, ENDOG, RCC2, THRAP3, HNRNPUL2, SYT11,
FAM229A, PAN2, TRIM61, FZD5, VPS52, COG4, TM7SF2, FANCM, TM9SF2, DLG5, SCNM1, MAP4K2, ATP5MG, GTSE1, CNOT2, MRPS31, CARM1, UMPS, ANKRD49, TSPYL5, EED, SCYL1, MBD3, CBLL1, HIC2,
MANF, KIAA1143, SIGLEC11, TIGD5, PPIP5K1, MRPL17, EP300, CACNB3, B3GNT2, BGLAP, EIF5AL1, TPBGL

Gene set: T3M-3
